tergite anterior compartment
Drosophila melanogaster, FlyBase phenotype annotations (phenotypic class, or the anatomical structure affected)

Anterior compartment of an adult abdominal tergite.

Identifier: FBbt:00111568
Parent terms: is a compartment; part of abdominal tergite

Genes whose perturbation gives this phenotype (3):
- ptc (patched): ptc<16> PMID:10226002; ptc<16> PMID:10226003
- en (engrailed): en<Apa> PMID:11795937
- smo (smoothened): smo<3> PMID:10226002; smo<3> PMID:10226003
